# Fam160b1

Organism: Mus musculus
Source: miEAA, miRTarBase mature

microRNAs (2):
mmu-miR-129-5p, mmu-miR-5101
